# thoracic aortic aneurysm

Organism: Homo sapiens
Source: Harmonizome dataset HPO Gene-Disease Associations
Set type: phenotype
Association: gene-phenotype associations by mapping disease genes to disease phenotypes
Measurement: association by data aggregation

An aortic aneurysm that is located_in the thoracic aorta. (Human Disease Ontology, DOID_14004)

Genes (7):
- FBN1 (fibrillin 1)
- MED12 (mediator complex subunit 12)
- FBLN5 (fibulin 5)
- PRKG1 (protein kinase cGMP-dependent 1)
- ACTA2 (actin alpha 2, smooth muscle)
- TGFBR1 (transforming growth factor beta receptor 1)
- TGFBR2 (transforming growth factor beta receptor 2)

Link: http://compbio.charite.de/hpoweb/showterm?id=HP:0012727
